M1 macrophage, Kidney
Homo sapiens, CellMarker 2.0

Cell Ontology: CL:0000863
Papers: The Role of Renal Macrophage, AIM, and TGF-β1 Expression in Renal Fibrosis Progression in IgAN Patients. Frontiers in immunology 2021 (PMID 34194427)
Tissue: Kidney
Condition: normal

Marker genes (1):
- CD80 (CD80 molecule): experiment (PMID 34194427)
